# PUM1 (pumilio RNA binding family member 1)

Organism: Homo sapiens
Source: LncTarD

Negatively regulated targets (1):
- HOTAIR (HOX transcript antisense RNA): Pre-eclampsia, interact with protein, cell invasion(-); PMID 31862314
